# EED (embryonic ectoderm development) (part 3 of 6)

Organism: Homo sapiens
Source: GTRD 20.06
Method: at least one ChIP-seq meta-cluster of the factor in the promoter, -1000 to +100 bp from the transcription start site

Bound genes, continued:
ENSG00000247381, ENSG00000247570, ENSG00000247735, ENSG00000248019, ENSG00000248092, ENSG00000248101, ENSG00000248114, ENSG00000248121, ENSG00000248127, ENSG00000248138, ENSG00000248145, ENSG00000248216, ENSG00000248222, ENSG00000248227, ENSG00000248235, ENSG00000248249, ENSG00000248275, ENSG00000248337, ENSG00000248347, ENSG00000248423, ENSG00000248515, ENSG00000248554, ENSG00000248564, ENSG00000248571, ENSG00000248587,
ENSG00000248613, ENSG00000248651, ENSG00000248668, ENSG00000248682, ENSG00000248693, ENSG00000248795, ENSG00000248840, ENSG00000248861, ENSG00000248873, ENSG00000248878, ENSG00000248925, ENSG00000248955, ENSG00000248986, ENSG00000248993, ENSG00000249014, ENSG00000249069, ENSG00000249079, ENSG00000249085, ENSG00000249116, ENSG00000249175, ENSG00000249176, ENSG00000249189, ENSG00000249212, ENSG00000249319, ENSG00000249332,
ENSG00000249372, ENSG00000249378, ENSG00000249421, ENSG00000249494, ENSG00000249516, ENSG00000249572, ENSG00000249599, ENSG00000249673, ENSG00000249738, ENSG00000249740, ENSG00000249744, ENSG00000249773, ENSG00000249779, ENSG00000249808, ENSG00000249830, ENSG00000249846, ENSG00000249881, ENSG00000249888, ENSG00000249898, ENSG00000249947, ENSG00000249996, ENSG00000250039, ENSG00000250049, ENSG00000250115, ENSG00000250140,
ENSG00000250159, ENSG00000250222, ENSG00000250244, ENSG00000250272, ENSG00000250306, ENSG00000250325, ENSG00000250329, ENSG00000250330, ENSG00000250344, ENSG00000250385, ENSG00000250391, ENSG00000250432, ENSG00000250507, ENSG00000250519, ENSG00000250562, ENSG00000250576, ENSG00000250600, ENSG00000250634, ENSG00000250651, ENSG00000250654, ENSG00000250666, ENSG00000250672, ENSG00000250692, ENSG00000250705, ENSG00000250711,
ENSG00000250728, ENSG00000250740, ENSG00000250853, ENSG00000250900, ENSG00000250913, ENSG00000250914, ENSG00000250938, ENSG00000250999, ENSG00000251003, ENSG00000251015, ENSG00000251078, ENSG00000251112, ENSG00000251131, ENSG00000251151, ENSG00000251161, ENSG00000251196, ENSG00000251204, ENSG00000251279, ENSG00000251317, ENSG00000251322, ENSG00000251333, ENSG00000251356, ENSG00000251366, ENSG00000251396, ENSG00000251439,
ENSG00000251450, ENSG00000251463, ENSG00000251521, ENSG00000251535, ENSG00000251549, ENSG00000251569, ENSG00000251593, ENSG00000251635, ENSG00000252410, ENSG00000252719, ENSG00000252804, ENSG00000252839, ENSG00000253049, ENSG00000253120, ENSG00000253172, ENSG00000253242, ENSG00000253257, ENSG00000253258, ENSG00000253266, ENSG00000253269, ENSG00000253320, ENSG00000253330, ENSG00000253346, ENSG00000253362, ENSG00000253383,
ENSG00000253390, ENSG00000253395, ENSG00000253396, ENSG00000253410, ENSG00000253413, ENSG00000253415, ENSG00000253438, ENSG00000253445, ENSG00000253465, ENSG00000253477, ENSG00000253480, ENSG00000253481, ENSG00000253549, ENSG00000253563, ENSG00000253582, ENSG00000253603, ENSG00000253633, ENSG00000253639, ENSG00000253650, ENSG00000253666, ENSG00000253669, ENSG00000253691, ENSG00000253720, ENSG00000253800, ENSG00000253808,
ENSG00000253817, ENSG00000253884, ENSG00000253912, ENSG00000253919, ENSG00000253924, ENSG00000253945, ENSG00000253981, ENSG00000254010, ENSG00000254027, ENSG00000254134, ENSG00000254140, ENSG00000254151, ENSG00000254215, ENSG00000254223, ENSG00000254271, ENSG00000254279, ENSG00000254286, ENSG00000254305, ENSG00000254363, ENSG00000254406, ENSG00000254481, ENSG00000254487, ENSG00000254497, ENSG00000254536, ENSG00000254553,
ENSG00000254554, ENSG00000254590, ENSG00000254610, ENSG00000254621, ENSG00000254633, ENSG00000254638, ENSG00000254670, ENSG00000254678, ENSG00000254699, ENSG00000254706, ENSG00000254727, ENSG00000254732, ENSG00000254733, ENSG00000254779, ENSG00000254791, ENSG00000254842, ENSG00000254850, ENSG00000254855, ENSG00000254871, ENSG00000254879, ENSG00000254887, ENSG00000254929, ENSG00000254966, ENSG00000254979, ENSG00000255010,
ENSG00000255045, ENSG00000255054, ENSG00000255093, ENSG00000255104, ENSG00000255123, ENSG00000255144, ENSG00000255145, ENSG00000255146, ENSG00000255166, ENSG00000255234, ENSG00000255236, ENSG00000255254, ENSG00000255280, ENSG00000255292, ENSG00000255318, ENSG00000255326, ENSG00000255329, ENSG00000255339, ENSG00000255403, ENSG00000255432, ENSG00000255439, ENSG00000255469, ENSG00000255507, ENSG00000255508, ENSG00000255517,
ENSG00000255518, ENSG00000255546, ENSG00000255551, ENSG00000255575, ENSG00000255595, ENSG00000255663, ENSG00000255664, ENSG00000255760, ENSG00000255807, ENSG00000255864, ENSG00000255872, ENSG00000255883, ENSG00000255921, ENSG00000255949, ENSG00000255992, ENSG00000256081, ENSG00000256083, ENSG00000256100, ENSG00000256108, ENSG00000256128, ENSG00000256164, ENSG00000256167, ENSG00000256196, ENSG00000256206, ENSG00000256221,
ENSG00000256248, ENSG00000256311, ENSG00000256377, ENSG00000256407, ENSG00000256500, ENSG00000256514, ENSG00000256594, ENSG00000256672, ENSG00000256708, ENSG00000256779, ENSG00000256810, ENSG00000256825, ENSG00000256843, ENSG00000256861, ENSG00000256917, ENSG00000256943, ENSG00000256950, ENSG00000256966, ENSG00000257052, ENSG00000257060, ENSG00000257074, ENSG00000257119, ENSG00000257125, ENSG00000257126, ENSG00000257129,
ENSG00000257135, ENSG00000257155, ENSG00000257198, ENSG00000257199, ENSG00000257221, ENSG00000257252, ENSG00000257289, ENSG00000257336, ENSG00000257341, ENSG00000257355, ENSG00000257384, ENSG00000257390, ENSG00000257476, ENSG00000257520, ENSG00000257545, ENSG00000257564, ENSG00000257582, ENSG00000257687, ENSG00000257718, ENSG00000257720, ENSG00000257723, ENSG00000257767, ENSG00000257800, ENSG00000257808, ENSG00000257818,
ENSG00000257830, ENSG00000257839, ENSG00000257865, ENSG00000257883, ENSG00000257894, ENSG00000257921, ENSG00000257953, ENSG00000257989, ENSG00000258012, ENSG00000258017, ENSG00000258033, ENSG00000258048, ENSG00000258072, ENSG00000258077, ENSG00000258082, ENSG00000258101, ENSG00000258120, ENSG00000258159, ENSG00000258256, ENSG00000258278, ENSG00000258282, ENSG00000258290, ENSG00000258300, ENSG00000258304, ENSG00000258325,
ENSG00000258352, ENSG00000258376, ENSG00000258380, ENSG00000258401, ENSG00000258417, ENSG00000258446, ENSG00000258452, ENSG00000258457, ENSG00000258469, ENSG00000258474, ENSG00000258485, ENSG00000258493, ENSG00000258539, ENSG00000258560, ENSG00000258568, ENSG00000258569, ENSG00000258570, ENSG00000258615, ENSG00000258620, ENSG00000258623, ENSG00000258624, ENSG00000258655, ENSG00000258658, ENSG00000258665, ENSG00000258666,
ENSG00000258677, ENSG00000258679, ENSG00000258704, ENSG00000258728, ENSG00000258732, ENSG00000258734, ENSG00000258741, ENSG00000258748, ENSG00000258777, ENSG00000258790, ENSG00000258851, ENSG00000258856, ENSG00000258893, ENSG00000258915, ENSG00000258917, ENSG00000258934, ENSG00000258948, ENSG00000258955, ENSG00000258957, ENSG00000258959, ENSG00000258963, ENSG00000258965, ENSG00000258967, ENSG00000258968, ENSG00000258982,
ENSG00000258989, ENSG00000258999, ENSG00000259003, ENSG00000259020, ENSG00000259022, ENSG00000259023, ENSG00000259053, ENSG00000259054, ENSG00000259066, ENSG00000259086, ENSG00000259088, ENSG00000259096, ENSG00000259109, ENSG00000259115, ENSG00000259121, ENSG00000259130, ENSG00000259132, ENSG00000259137, ENSG00000259155, ENSG00000259161, ENSG00000259162, ENSG00000259164, ENSG00000259215, ENSG00000259217, ENSG00000259228,
ENSG00000259235, ENSG00000259257, ENSG00000259275, ENSG00000259280, ENSG00000259285, ENSG00000259316, ENSG00000259319, ENSG00000259346, ENSG00000259347, ENSG00000259348, ENSG00000259349, ENSG00000259354, ENSG00000259370, ENSG00000259375, ENSG00000259413, ENSG00000259433, ENSG00000259434, ENSG00000259464, ENSG00000259475, ENSG00000259489, ENSG00000259498, ENSG00000259513, ENSG00000259545, ENSG00000259555, ENSG00000259569,
ENSG00000259580, ENSG00000259589, ENSG00000259595, ENSG00000259603, ENSG00000259641, ENSG00000259664, ENSG00000259669, ENSG00000259675, ENSG00000259687, ENSG00000259692, ENSG00000259700, ENSG00000259712, ENSG00000259717, ENSG00000259722, ENSG00000259747, ENSG00000259781, ENSG00000259788, ENSG00000259799, ENSG00000259826, ENSG00000259827, ENSG00000259832, ENSG00000259839, ENSG00000259843, ENSG00000259848, ENSG00000259863,
ENSG00000259898, ENSG00000259953, ENSG00000259983, ENSG00000260000, ENSG00000260007, ENSG00000260018, ENSG00000260031, ENSG00000260103, ENSG00000260148, ENSG00000260159, ENSG00000260170, ENSG00000260173, ENSG00000260233, ENSG00000260240, ENSG00000260249, ENSG00000260274, ENSG00000260281, ENSG00000260352, ENSG00000260357, ENSG00000260404, ENSG00000260411, ENSG00000260443, ENSG00000260479, ENSG00000260493, ENSG00000260498,
ENSG00000260526, ENSG00000260537, ENSG00000260549, ENSG00000260571, ENSG00000260584, ENSG00000260608, ENSG00000260657, ENSG00000260669, ENSG00000260729, ENSG00000260742, ENSG00000260776, ENSG00000260828, ENSG00000260837, ENSG00000260861, ENSG00000260870, ENSG00000260899, ENSG00000260909, ENSG00000260927, ENSG00000260976, ENSG00000261067, ENSG00000261071, ENSG00000261072, ENSG00000261077, ENSG00000261080, ENSG00000261094,
ENSG00000261147, ENSG00000261226, ENSG00000261227, ENSG00000261242, ENSG00000261299, ENSG00000261303, ENSG00000261315, ENSG00000261333, ENSG00000261348, ENSG00000261369, ENSG00000261420, ENSG00000261423, ENSG00000261431, ENSG00000261437, ENSG00000261459, ENSG00000261471, ENSG00000261496, ENSG00000261514, ENSG00000261553, ENSG00000261595, ENSG00000261611, ENSG00000261635, ENSG00000261717, ENSG00000261727, ENSG00000261804,
ENSG00000261868, ENSG00000261882, ENSG00000261884, ENSG00000261886, ENSG00000262001, ENSG00000262031, ENSG00000262099, ENSG00000262133, ENSG00000262222, ENSG00000262235, ENSG00000262352, ENSG00000262400, ENSG00000262471, ENSG00000262560, ENSG00000262587, ENSG00000262633, ENSG00000262651, ENSG00000262708, ENSG00000262810, ENSG00000262818, ENSG00000262898, ENSG00000262920, ENSG00000262950, ENSG00000263013, ENSG00000263017,
ENSG00000263020, ENSG00000263146, ENSG00000263293, ENSG00000263300, ENSG00000263312, ENSG00000263326, ENSG00000263366, ENSG00000263405, ENSG00000263435, ENSG00000263460, ENSG00000263482, ENSG00000263551, ENSG00000263606, ENSG00000263682, ENSG00000263862, ENSG00000263917, ENSG00000264029, ENSG00000264031, ENSG00000264070, ENSG00000264189, ENSG00000264216, ENSG00000264245, ENSG00000264538, ENSG00000264545, ENSG00000264589,
ENSG00000264834, ENSG00000264845, ENSG00000264860, ENSG00000265008, ENSG00000265061, ENSG00000265099, ENSG00000265136, ENSG00000265179, ENSG00000265316, ENSG00000265342, ENSG00000265453, ENSG00000265460, ENSG00000265614, ENSG00000265799, ENSG00000265897, ENSG00000265982, ENSG00000266009, ENSG00000266050, ENSG00000266149, ENSG00000266155, ENSG00000266184, ENSG00000266202, ENSG00000266227, ENSG00000266288, ENSG00000266397,
ENSG00000266486, ENSG00000266527, ENSG00000266575, ENSG00000266774, ENSG00000266824, ENSG00000266891, ENSG00000266899, ENSG00000266904, ENSG00000266913, ENSG00000266929, ENSG00000266953, ENSG00000266955, ENSG00000266959, ENSG00000266969, ENSG00000266978, ENSG00000267001, ENSG00000267002, ENSG00000267036, ENSG00000267063, ENSG00000267102, ENSG00000267110, ENSG00000267121, ENSG00000267140, ENSG00000267148, ENSG00000267162,
ENSG00000267173, ENSG00000267174, ENSG00000267179, ENSG00000267188, ENSG00000267191, ENSG00000267199, ENSG00000267228, ENSG00000267239, ENSG00000267278, ENSG00000267280, ENSG00000267299, ENSG00000267312, ENSG00000267321, ENSG00000267334, ENSG00000267340, ENSG00000267360, ENSG00000267404, ENSG00000267422, ENSG00000267426, ENSG00000267446, ENSG00000267456, ENSG00000267472, ENSG00000267475, ENSG00000267477, ENSG00000267484,
ENSG00000267518, ENSG00000267519, ENSG00000267530, ENSG00000267552, ENSG00000267583, ENSG00000267591, ENSG00000267598, ENSG00000267623, ENSG00000267630, ENSG00000267640, ENSG00000267642, ENSG00000267654, ENSG00000267658, ENSG00000267676, ENSG00000267681, ENSG00000267685, ENSG00000267691, ENSG00000267706, ENSG00000267733, ENSG00000267745, ENSG00000267750, ENSG00000267773, ENSG00000267779, ENSG00000267794, ENSG00000267797,
ENSG00000267852, ENSG00000267881, ENSG00000267938, ENSG00000268153, ENSG00000268173, ENSG00000268186, ENSG00000268267, ENSG00000268295, ENSG00000268336, ENSG00000268361, ENSG00000268364, ENSG00000268510, ENSG00000268564, ENSG00000268614, ENSG00000268729, ENSG00000268742, ENSG00000268744, ENSG00000268750, ENSG00000268784, ENSG00000268804, ENSG00000268858, ENSG00000268869, ENSG00000268870, ENSG00000268889, ENSG00000269032,
ENSG00000269038, ENSG00000269054, ENSG00000269181, ENSG00000269243, ENSG00000269403, ENSG00000269476, ENSG00000269533, ENSG00000269546, ENSG00000269588, ENSG00000269711, ENSG00000269741, ENSG00000269761, ENSG00000269800, ENSG00000269811, ENSG00000269921, ENSG00000269954, ENSG00000269961, ENSG00000270024, ENSG00000270136, ENSG00000270149, ENSG00000270177, ENSG00000270200, ENSG00000270204, ENSG00000270258, ENSG00000270269,
ENSG00000270299, ENSG00000270316, ENSG00000270335, ENSG00000270354, ENSG00000270371, ENSG00000270385, ENSG00000270393, ENSG00000270412, ENSG00000270427, ENSG00000270469, ENSG00000270504, ENSG00000270506, ENSG00000270562, ENSG00000270607, ENSG00000270689, ENSG00000270705, ENSG00000270708, ENSG00000270713, ENSG00000270753, ENSG00000270775, ENSG00000270846, ENSG00000270861, ENSG00000270868, ENSG00000270902, ENSG00000270912,
ENSG00000270975, ENSG00000271018, ENSG00000271040, ENSG00000271049, ENSG00000271086, ENSG00000271119, ENSG00000271129, ENSG00000271163, ENSG00000271177, ENSG00000271192, ENSG00000271251, ENSG00000271275, ENSG00000271309, ENSG00000271335, ENSG00000271361, ENSG00000271365, ENSG00000271380, ENSG00000271423, ENSG00000271495, ENSG00000271538, ENSG00000271544, ENSG00000271587, ENSG00000271680, ENSG00000271714, ENSG00000271727,
ENSG00000271741, ENSG00000271784, ENSG00000271849, ENSG00000271853, ENSG00000271855, ENSG00000271857, ENSG00000271888, ENSG00000271918, ENSG00000271938, ENSG00000271949, ENSG00000271991, ENSG00000272002, ENSG00000272081, ENSG00000272086, ENSG00000272145, ENSG00000272146, ENSG00000272154, ENSG00000272162, ENSG00000272192, ENSG00000272259, ENSG00000272269, ENSG00000272273, ENSG00000272282, ENSG00000272442, ENSG00000272502,
ENSG00000272523, ENSG00000272524, ENSG00000272546, ENSG00000272562, ENSG00000272617, ENSG00000272639, ENSG00000272645, ENSG00000272647, ENSG00000272657, ENSG00000272677, ENSG00000272693, ENSG00000272721, ENSG00000272752, ENSG00000272762, ENSG00000272772, ENSG00000272801, ENSG00000272815, ENSG00000272822, ENSG00000272894, ENSG00000272916, ENSG00000272921, ENSG00000272933, ENSG00000272969, ENSG00000272994, ENSG00000273004,
ENSG00000273025, ENSG00000273047, ENSG00000273049, ENSG00000273066, ENSG00000273084, ENSG00000273106, ENSG00000273129, ENSG00000273154, ENSG00000273155, ENSG00000273167, ENSG00000273171, ENSG00000273184, ENSG00000273217, ENSG00000273244, ENSG00000273249, ENSG00000273257, ENSG00000273269, ENSG00000273272, ENSG00000273297, ENSG00000273299, ENSG00000273341, ENSG00000273345, ENSG00000273433, ENSG00000273472, ENSG00000273485,
ENSG00000273512, ENSG00000273571, ENSG00000273596, ENSG00000273654, ENSG00000273658, ENSG00000273677, ENSG00000273724, ENSG00000273750, ENSG00000273860, ENSG00000273876, ENSG00000273908, ENSG00000273933, ENSG00000273957, ENSG00000273961, ENSG00000274173, ENSG00000274214, ENSG00000274259, ENSG00000274293, ENSG00000274310, ENSG00000274346, ENSG00000274356, ENSG00000274430, ENSG00000274520, ENSG00000274525, ENSG00000274541,
ENSG00000274551, ENSG00000274605, ENSG00000274691, ENSG00000274702, ENSG00000274717, ENSG00000274760, ENSG00000274798, ENSG00000274827, ENSG00000274832, ENSG00000274836, ENSG00000274879, ENSG00000274903, ENSG00000274915, ENSG00000274922, ENSG00000274977, ENSG00000275038, ENSG00000275130, ENSG00000275144, ENSG00000275157, ENSG00000275163, ENSG00000275198, ENSG00000275254, ENSG00000275294, ENSG00000275372, ENSG00000275386,
ENSG00000275395, ENSG00000275400, ENSG00000275625, ENSG00000275630, ENSG00000275645, ENSG00000275675, ENSG00000275756, ENSG00000275801, ENSG00000275945, ENSG00000275948, ENSG00000275956, ENSG00000275971, ENSG00000276058, ENSG00000276064, ENSG00000276087, ENSG00000276107, ENSG00000276116, ENSG00000276141, ENSG00000276185, ENSG00000276302, ENSG00000276309, ENSG00000276428, ENSG00000276470, ENSG00000276496, ENSG00000276528,
ENSG00000276530, ENSG00000276609, ENSG00000276664, ENSG00000276763, ENSG00000276784, ENSG00000276868, ENSG00000276873, ENSG00000276919, ENSG00000276958, ENSG00000276960, ENSG00000276991, ENSG00000277035, ENSG00000277041, ENSG00000277072, ENSG00000277099, ENSG00000277108, ENSG00000277119, ENSG00000277171, ENSG00000277188, ENSG00000277192, ENSG00000277269, ENSG00000277288, ENSG00000277413, ENSG00000277427, ENSG00000277465,
ENSG00000277496, ENSG00000277500, ENSG00000277502, ENSG00000277511, ENSG00000277542, ENSG00000277553, ENSG00000277572, ENSG00000277599, ENSG00000277602, ENSG00000277611, ENSG00000277718, ENSG00000277755, ENSG00000277782, ENSG00000277809, ENSG00000277826, ENSG00000277828, ENSG00000277830, ENSG00000277881, ENSG00000277966, ENSG00000277971, ENSG00000277994, ENSG00000278013, ENSG00000278020, ENSG00000278045, ENSG00000278050,
ENSG00000278077, ENSG00000278144, ENSG00000278324, ENSG00000278330, ENSG00000278333, ENSG00000278334, ENSG00000278400, ENSG00000278408, ENSG00000278482, ENSG00000278572, ENSG00000278621, ENSG00000278678, ENSG00000278734, ENSG00000278822, ENSG00000278861, ENSG00000278865, ENSG00000278894, ENSG00000278901, ENSG00000278915, ENSG00000278928, ENSG00000278941, ENSG00000278942, ENSG00000278943, ENSG00000278952, ENSG00000278957,
ENSG00000278966, ENSG00000278973, ENSG00000278979, ENSG00000278982, ENSG00000278993, ENSG00000278997, ENSG00000279007, ENSG00000279024, ENSG00000279030, ENSG00000279035, ENSG00000279036, ENSG00000279040, ENSG00000279048, ENSG00000279065, ENSG00000279066, ENSG00000279067, ENSG00000279084, ENSG00000279086, ENSG00000279103, ENSG00000279106, ENSG00000279113, ENSG00000279119, ENSG00000279122, ENSG00000279123, ENSG00000279138,
ENSG00000279140, ENSG00000279152, ENSG00000279161, ENSG00000279164, ENSG00000279198, ENSG00000279204, ENSG00000279212, ENSG00000279243, ENSG00000279250, ENSG00000279253, ENSG00000279257, ENSG00000279259, ENSG00000279269, ENSG00000279273, ENSG00000279277, ENSG00000279281, ENSG00000279284, ENSG00000279295, ENSG00000279311, ENSG00000279329, ENSG00000279339, ENSG00000279353, ENSG00000279363, ENSG00000279368, ENSG00000279388,
ENSG00000279393, ENSG00000279401, ENSG00000279423, ENSG00000279430, ENSG00000279431, ENSG00000279444, ENSG00000279450, ENSG00000279455, ENSG00000279489, ENSG00000279539, ENSG00000279549, ENSG00000279572, ENSG00000279584, ENSG00000279586, ENSG00000279587, ENSG00000279590, ENSG00000279591, ENSG00000279599, ENSG00000279602, ENSG00000279617, ENSG00000279628, ENSG00000279635, ENSG00000279637, ENSG00000279641, ENSG00000279642,
ENSG00000279648, ENSG00000279672, ENSG00000279673, ENSG00000279689, ENSG00000279691, ENSG00000279692, ENSG00000279713, ENSG00000279742, ENSG00000279744, ENSG00000279748, ENSG00000279775, ENSG00000279781, ENSG00000279803, ENSG00000279812, ENSG00000279827, ENSG00000279858, ENSG00000279861, ENSG00000279877, ENSG00000279885, ENSG00000279886, ENSG00000279901, ENSG00000279907, ENSG00000279908, ENSG00000279925, ENSG00000279942,
ENSG00000279946, ENSG00000279971, ENSG00000279976, ENSG00000279979, ENSG00000279986, ENSG00000279988, ENSG00000279993, ENSG00000279995, ENSG00000280014, ENSG00000280017, ENSG00000280024, ENSG00000280028, ENSG00000280046, ENSG00000280061, ENSG00000280097, ENSG00000280121, ENSG00000280122, ENSG00000280125, ENSG00000280138, ENSG00000280152, ENSG00000280161, ENSG00000280168, ENSG00000280186, ENSG00000280194, ENSG00000280211,
ENSG00000280229, ENSG00000280231, ENSG00000280233, ENSG00000280248, ENSG00000280262, ENSG00000280277, ENSG00000280281, ENSG00000280303, ENSG00000280304, ENSG00000280326, ENSG00000280331, ENSG00000280334, ENSG00000280363, ENSG00000280367, ENSG00000280406, ENSG00000280410, ENSG00000280414, ENSG00000280419, ENSG00000280423, ENSG00000280440, ENSG00000280444, ENSG00000280446, ENSG00000280449, ENSG00000280530, ENSG00000280560,
ENSG00000280603, ENSG00000280607, ENSG00000280671, ENSG00000280683, ENSG00000280734, ENSG00000280778, ENSG00000280852, ENSG00000280890, ENSG00000280893, ENSG00000280916, ENSG00000280987, ENSG00000281039, ENSG00000281126, ENSG00000281182, ENSG00000281273, ENSG00000281311, ENSG00000281501, ENSG00000281548, ENSG00000281741, ENSG00000281769, ENSG00000281808, ENSG00000281855, ENSG00000281880, ENSG00000282097, ENSG00000282508,
ENSG00000282527, ENSG00000282682, ENSG00000282728, ENSG00000282827, ENSG00000282836, ENSG00000282870, ENSG00000282907, ENSG00000282922, ENSG00000282940, ENSG00000282995, ENSG00000283010, ENSG00000283016, ENSG00000283023, ENSG00000283108, ENSG00000283117, ENSG00000283141, ENSG00000283143, ENSG00000283149, ENSG00000283151, ENSG00000283162, ENSG00000283182, ENSG00000283198, ENSG00000283208, ENSG00000283224, ENSG00000283233,
ENSG00000283251, ENSG00000283263, ENSG00000283265, ENSG00000283294, ENSG00000283321, ENSG00000283328, ENSG00000283352, ENSG00000283366, ENSG00000283411, ENSG00000283494, ENSG00000283515, ENSG00000283525, ENSG00000283529, ENSG00000283535, ENSG00000283563, ENSG00000283618, ENSG00000283625, ENSG00000283679, ENTPD1, ENTPD1-AS1, ENTPD2, ENTPD3-AS1, ENTPD4, ENTPD5, ENTPD6,
ENTR1, ENTREP2, ENTREP3, EOGT, EOLA1, EOLA1-DT, EOLA2, EOLA2-DT, EP300, EP300-AS1, EP400, EP400P1, EPAS1, EPB41L1, EPB41L2, EPB41L3, EPB41L4A, EPB41L4A-DT, EPB41L4B, EPB41L5, EPB42, EPC1, EPC2, EPCIP-AS1, EPDR1,
EPHA1, EPHA10, EPHA2, EPHA4, EPHA5, EPHA5-AS1, EPHA6, EPHA8, EPHB1, EPHB2, EPHB3, EPHX1, EPHX4, EPIST, EPM2A, EPM2A-DT, EPM2AIP1, EPN1, EPN2-AS1, EPN3, EPO, EPOR, EPPK1, EPRS1, EPS15L1,
EPS8, EPS8L1, EPS8L2, EPSTI1, ERAL1, ERAP1, ERAP2, ERBB2, ERBB3, ERBB4, ERBIN, ERC1, ERC2, ERCC1, ERCC6, ERCC6L2, ERCC6L2-AS1, ERCC8, EREG, ERFE, ERFL, ERG, ERGIC1, ERGIC2, ERGIC3,
ERH, ERI1, ERI2, ERICH1, ERICH2, ERICH5, ERICH6, ERICH6-AS1, ERLIN1, ERLIN2, ERMAP, ERMARD, ERMN, ERN1, ERO1B, ERP44, ERRFI1, ERVH48-1, ERVK3-1, ERVMER34-1, ESAM, ESAM-AS1, ESCO1, ESCO2, ESD,
ESPL1, ESPN, ESPNL, ESR1, ESR2, ESRP1, ESRP2, ESRRA, ESRRB, ESS2, ESYT1, ESYT2, ESYT3, ETF1, ETFDH, ETFRF1, ETNK2, ETNPPL, ETS1, ETS2, ETV3, ETV4, ETV5, ETV6, ETV7,
EVA1A, EVA1A-AS, EVC, EVI2A, EVL, EVX1, EWSAT1, EXD2, EXD3, EXO1, EXO5, EXOC1, EXOC2, EXOC3, EXOC3L4, EXOC4, EXOC5, EXOC6B, EXOC7, EXOG, EXOSC1, EXOSC10, EXOSC3, EXOSC4, EXOSC5,
EXOSC6, EXOSC8, EXOSC8P1, EXOSC9, EXPH5, EXT1, EXTL2, EXTL3, EXTL3-AS1, EYA1, EYA2, EZH2, F10-AS1, F11R, F12, F2R, F2RL2, F2RL3, F3, F5, F7, FAABTP, FAAP100, FAAP20, FAAP24,
FABP5P3, FABP5P5, FABP5P6, FADS1, FADS2, FADS3, FADS6, FAF2, FAH, FAHD1, FAHD2A, FAIM, FAM107B, FAM110A, FAM111A, FAM111A-DT, FAM111B, FAM117A, FAM117B, FAM120A, FAM120AOS, FAM120B, FAM124A, FAM131B, FAM131C,
FAM133B, FAM13A, FAM13B, FAM13C, FAM149B1, FAM153CP, FAM161A, FAM161B, FAM162A, FAM162B, FAM163A, FAM167A, FAM168A, FAM169A, FAM169BP, FAM174A-DT, FAM174B, FAM174C, FAM185A, FAM187A, FAM193A, FAM194C, FAM199X, FAM204A, FAM204CP,
FAM20A, FAM216A, FAM217B, FAM218A, FAM219A, FAM220A, FAM222A-AS1, FAM225B, FAM227A, FAM227B, FAM228B, FAM234A, FAM237A, FAM241A, FAM242A, FAM30A, FAM3C, FAM43A, FAM43B, FAM47E, FAM47E-STBD1, FAM53A, FAM66C, FAM76B, FAM78A,
FAM78B, FAM81A, FAM86C2P, FAM86EP, FAM86HP, FAM89A, FAM8A1, FAN1, FANCA, FANCB, FANCD2, FANCG, FANCI, FANCL, FANCM, FANK1, FAP, FAR1, FAR2P2, FAR2P3, FARP1, FARP2, FARS2, FARS2-AS1, FARSB,
FAS, FASN, FASTK, FASTKD1, FASTKD2, FASTKD3, FASTKD4, FASTKD5, FAT1, FAT2, FAT3, FAU, FAUP4, FBF1, FBH1, FBLL1, FBLN1, FBLN5, FBLN7, FBN1, FBN1-DT, FBN2, FBN3, FBRS, FBXL12,
FBXL13, FBXL15, FBXL16, FBXL18, FBXL19, FBXL19-AS1, FBXL20, FBXL3, FBXL4, FBXL5, FBXL6, FBXL7, FBXL8, FBXO10, FBXO15, FBXO2, FBXO21, FBXO22, FBXO24, FBXO25, FBXO27, FBXO3, FBXO31, FBXO32, FBXO33,
FBXO34, FBXO34-AS1, FBXO36, FBXO38, FBXO4, FBXO41, FBXO43, FBXO44, FBXO45, FBXO46, FBXO6, FBXO8, FBXO9, FBXW11, FBXW2, FBXW4, FBXW7, FBXW8, FCAMR, FCGR2A, FCHO1, FCHO2, FCHSD2, FCMR, FCRL1,
FCRL3, FCRL4, FCRL6, FCRLA, FCRLB, FCSK, FDFT1, FDPS, FDPSP9, FDXACB1, FDXR, FEM1B, FEM1C, FEN1, FENDRR, FER, FER1L4, FER1L6, FERMT2, FERMT3, FEV, FEZ2, FEZF1, FEZF1-AS1, FFAR2,
FFAR4, FGD3, FGD4, FGD6, FGF1, FGF10-AS1, FGF12-AS1, FGF18, FGF2, FGF20, FGF4, FGF5, FGF8, FGF9, FGFR1, FGFR1OP2, FGFR2, FGFRL1, FGGY, FGR, FH, FHAD1, FHIP1B, FHL1P1, FHL2,
FHOD1, FHOD3, FIBCD1, FICD, FIGLA, FIGNL1, FIGNL2-DT, FILIP1, FILIP1L, FIRRE, FIRRM, FIS1, FITM2, FIZ1, FJX1, FKBP10, FKBP11, FKBP14, FKBP15, FKBP3, FKBP4P6, FKBP5, FKBP6, FKBP9, FKTN,
FKTN-AS1, FLAD1, FLG-AS1, FLI1, FLII, FLJ13224, FLJ16779, FLJ38576, FLJ40194, FLJ46284, FLNC, FLNC-AS1, FLOT1, FLRT2, FLRT2-AS1, FLT1, FLT1P1, FLT3, FLT4, FLVCR1, FLVCR1-DT, FLVCR2, FMC1, FMNL1, FMO1,
FMO5, FN1, FN3KRP, FNBP1, FNBP1L, FNDC1-AS1, FNDC11, FNDC3A, FNDC3B, FNDC5, FNIP1, FNTA, FNTB, FOCAD, FOLR1, FOLR2, FOS, FOSB, FOSL1, FOSL2, FOXA1, FOXB1, FOXD1, FOXD3, FOXD3-AS1,
FOXF2, FOXG1, FOXI1, FOXI3, FOXJ1, FOXJ2, FOXK2, FOXL1, FOXL2, FOXL2NB, FOXM1, FOXN1, FOXN2, FOXN3, FOXN4, FOXP1, FOXP2, FOXP4, FOXP4-AS1, FOXQ1, FP565171.1, FPGS, FRA10AC1, FRAS1, FREM1,
FRG1FP, FRG1HP, FRG1JP, FRMD1, FRMD3, FRMD4A, FRMD4B, FRMD5, FRMD6, FRMD6-AS1, FRMD8, FRMPD2, FRRS1, FRS2, FRS3, FSCN1, FSCN2, FSCN3, FSD1, FSD1L, FSD2, FSIP2, FST, FSTL1, FSTL4
